dendrite guidance
Caenorhabditis elegans, Gene Ontology annotations

The process in which the migration of a dendrite is directed to a specific target site in response to a combination of attractive and repulsive cues.

Identifier: GO:0070983
Synonyms: dendritic guidance
Parent terms: is a neuron projection guidance; part of dendrite morphogenesis
Aspect: biological process
Evidence codes: IMP mutant phenotype

Genes annotated directly (1):
- dma-1 (LRRCT domain-containing protein): involved in, IMP PMID:22138642
